# acyl-CoA metabolic process (GO:0006637)

Organism: Danio rerio
Source: FishEnrichr library GO Biological Process GeneRIF
Set type: genes linked to the term through PubMed papers that mention both

Genes (9):
dlst fabp3 atat1 fabp6 nags zdhhc15b fabp2 nr1h3 acot13
